Organism: Saccharomyces cerevisiae S288C
Source: Saccharomyces Genome Database phenotype annotations

Genes whose perturbation gives this phenotype (1):
- DFR1 (dihydrofolate reductase): overexpression, classical genetics, partial compensation of the growth sensitivity of cells treated with 50 μM cymoxanil using a colony  PMID:38778133

Phenotype: resistance to chemicals: increased (cymoxanil)
Parent terms: is a resistance to chemicals: increased
